Set: MP_ABNORMAL_PAIN_THRESHOLD
Species: Mus musculus
Database: MSigDB 2026.2.Mm, Mammalian Phenotype Ontology
Description: increased or decreased average level of perception of pain
Exact source: MP:0001970

Members (270):
9430015G10Rik, Abcc3, Abcc4, Acp3, Adamts5, Adcy1, Adcy8, Adgrg1, Adnp, Adora1, Adora2a, Aff2, Agtr2, Aldh2, Arid1b, Arrb2, Arx, Asah1, Asic3, Aspa, Atp1a3, Atpsckmt, Avil, B3gnt3, Bace1,
Bambi, Bbs2, Bbs4, Bdkrb1, Begain, Cacna1a, Cacna1b, Cacna2d3, Calca, Camk4, Capn7, Caskin1, Ccdc141, Cckbr, Cd200l2, Cd200r1, Cd274, Cdca8, Cdk5r1, Cfap276, Cgnl1, Chd7, Chrm2, Chrna4, Chrnb2,
Clcn6, Clp1, Cnr1, Cnrip1, Cntnap2, Col1a1, Cp, Cpe, Ctsc, Dhtkd1, Dlg4, Dolk, Drgx, Dtnbp1, Echs1, Ednrb, Elane, Elp1, Eps15l1, Erbin, Esr1, Esr2, F2rl1, Faah, Flnc,
Fmr1, Frmpd4, Frzb, Fxr2, Gabbr1, Gabbr2, Gabra4, Gabrg1, Gabrr1, Galr2, Gbx1, Git2, Gnao1, Gnaz, Gpr139, Gpr3, Gpr82, Gria1, Gria2, Gria3, Gria4, Grik1, Grik5, Grin2a, Grk5,
Grm5, Grm7, Gt(ROSA)26Sor, Hcn1, Hdac4, Hdc, Hivep2, Hmgn3, Hoxb13, Hoxb8, Hoxd1, Hpcal4, Htr1f, Htr3a, Htr7, Ifngr1, Ighmbp2, Il10, Il6, Ireb2, Kcna1, Kcna6, Kcnd2, Kcnip3, Kif1a,
Kmt2d, Kmt5b, Lep, Lgals1, Lmo7, Lpar5, Lpcat2, Lrp3, Lxn, Madd, Map4k5, Marveld1, Mc1r, Mcph1, Mecp2, Mettl15, Mgll, Mir29a, Mir34a, Mmp16, Mmp24, Mmp9, Mrgprd, Mrgpre, Myt1l,
Nav2, Nbl1, Ndn, Ndufs4, Nf2, Nfkb1, Ngf, Nipsnap1, Nmur2, Nos2, Npb, Npc1, Npepps, Ntn3, Ntrk1, Ntsr1, Ntsr2, Oprd1, Oprk1, Oprl1, Oprm1, Osm, Oxa1l, P2rx2, P2rx3,
P2rx6, P2rx7, Pcsk2, Pde8a, Pdyn, Penk, Pirt, Pitx3, Pm20d1, Pomk, Ppard, Ppm1f, Ppp1r14c, Ppp2r5d, Prkar1b, Prkcg, Prlhr, Prokr1, Prx, Pstpip2, Ptgds, Ptger1, Ptger3, Ptges, Ptgir,
Ptgs1, Ptgs2, Ptprg, Ptprz1, Rab18, Rab7, Rac3, Ralbp1, Rapgefl1, Rars1, Retreg1, Rgs18, Rnf170, S100b, Scn10a, Scn11a, Scn9a, Sema6c, Serpina3n, Shank3, Slc12a5, Slc12a6, Slc17a6, Slc33a1, Slc40a1,
Slc45a4, Slc5a7, Slc6a2, Slc6a9, Slc9a9, Smc6, Smn1, Snx11, Sod1, Spp1, Sstr4, Stmn2, Stoml3, Tac1, Tacr1, Tafa1, Tafa4, Tamalin, Tecpr2, Thop1, Timm8a1, Tlr2, Tlr4, Tmem87a, Tmprss9,
Tpp1, Trim14, Trim2, Trim23, Trpa1, Trpc6, Trpm3, Trpm8, Trpv1, Trpv3, Trpv4, Tsc1, Tshz3, Uchl1, Ucp2, Usp14, Vwa1, Whrn, Zfhx2, Zfp106
